Organism: Homo sapiens
Source: Probes & Drugs

Targets (7):
- ADA (adenosine deaminase): biochemical pActivity 5.0
- ADORA1 (adenosine A1 receptor): biochemical pActivity 5.2
- ADORA2A (adenosine A2a receptor): biochemical pActivity 5.67
- ADORA2B (adenosine A2b receptor): cellular pActivity 4.33
- ADORA3 (adenosine A3 receptor): cellular pActivity 4.7
- AHCY (adenosylhomocysteinase): biochemical pActivity 6.2
- PFE1050W: biochemical pActivity 4.24

Compound: ARISTEROMYCIN
